Phenotype: enlarged lymph nodes
Species: Mus musculus
Database: Mouse Genome Informatics, Mammalian Phenotype annotations of single-gene genotypes
Description: lymph nodes of increased size
Identifier: MP:0000702
Synonyms: adenopathy; increased lymph node size; lymphadenopathy
Parent terms: is a abnormal lymph node size
Child terms with annotated genes: lymph node hyperplasia (31)

Genes whose perturbation gives this phenotype (461):
- Fgf3 (fibroblast growth factor 3): Fgf3<tm4b(EUCOMM)Hmgu>/Fgf3<+>
- Cpq: Cpq<em1(IMPC)Tcp>/Cpq<em1(IMPC)Tcp>
- Mmp2: Mmp2<em1(IMPC)Mbp>/Mmp2<em1(IMPC)Mbp>
- Rel: Rel<tm1Brv>/Rel<tm1Brv> PMID:9529314
- Gp2: Gp2<em1(IMPC)Mbp>/Gp2<em1(IMPC)Mbp>
- Foxr1 (forkhead box R1): Foxr1<em1(IMPC)Tcp>/Foxr1<em1(IMPC)Tcp>; Foxr1<em1(IMPC)Tcp>/Foxr1<+>
- Adck1: Adck1<em2(IMPC)Tcp>/Adck1<em2(IMPC)Tcp>
- Zcwpw1: Zcwpw1<em1(IMPC)Tcp>/Zcwpw1<em1(IMPC)Tcp>
- Brap: Brap<em1(IMPC)Mbp>/Brap<+>
- Sfmbt2: Sfmbt2<em1(IMPC)Mbp>/Sfmbt2<+>
- Ptpn2: Ptpn2<tm1Mtr>/Ptpn2<tm1Mtr> PMID:9271584; Ptpn2<tm2.1Ttig>/Ptpn2<tm2.1Ttig> PMID:22590589
- Man2b2: Man2b2<tm1b(KOMP)Wtsi>/Man2b2<tm1b(KOMP)Wtsi>
- Sox21: Sox21<em1(IMPC)Mbp>/Sox21<em1(IMPC)Mbp>
- Pstpip2: Pstpip2<em1(IMPC)Tcp>/Pstpip2<em1(IMPC)Tcp>
- Fas: Fas<lpr-cg>/Fas<lpr-cg> PMID:2302830; Fas<tm1Osa>/Fas<tm1Osa> PMID:7581453; Fas<lpr>/Fas<lpr> PMID:309911; 12 more
- Inmt: Inmt<em1(IMPC)Mbp>/Inmt<em1(IMPC)Mbp>
- Tceal3 (transcription elongation factor A (SII)-like 3): Tceal3<em1(IMPC)Tcp>/Y
- Acvr1b: Acvr1b<tm1.1(KOMP)Vlcg>/Acvr1b<+>
- Mpp1: Mpp1<em1(IMPC)Ccpcz>/Mpp1<em1(IMPC)Ccpcz>
- Rhag: Rhag<em1(IMPC)Ccpcz>/Rhag<em1(IMPC)Ccpcz>
- Aloxe3: Aloxe3<em1(IMPC)Mbp>/Aloxe3<+>
- Duox2: Duox2<em1(IMPC)Mbp>/Duox2<em1(IMPC)Mbp>
- Dsp: Dsp<em1(IMPC)Mbp>/Dsp<+>
- Lpin2: Lpin2<tm1b(KOMP)Wtsi>/Lpin2<tm1b(KOMP)Wtsi>
- Ung: Ung<tm1Tld>/Ung<tm1Tld> PMID:12934097
- Znhit6 (zinc finger, HIT type 6): Znhit6<em1(IMPC)Mbp>/Znhit6<+>
- Mmachc: Mmachc<tm1.1(NCOM)Mfgc>/Mmachc<+>
- Cep85l: Cep85l<em1(IMPC)Mbp>/Cep85l<em1(IMPC)Mbp>
- Alo1: Alo1/Alo1<+> PMID:15854131; Alo1/Alo1 PMID:15854131
- Nnat: Nnat<em1(IMPC)Mbp>/Nnat<em1(IMPC)Mbp>
- Spred3: Spred3<em1(IMPC)Tcp>/Spred3<+>
- Osbp: Osbp<em1(IMPC)Tcp>/Osbp<+>
- Mgrn1: Mgrn1<em1(IMPC)Tcp>/Mgrn1<em1(IMPC)Tcp>
- Pmm2: Pmm2<tm1b(EUCOMM)Hmgu>/Pmm2<+>
- Dh: Dh/Dh<+>
- Rnase12: Rnase12<em1(IMPC)Mbp>/Rnase12<em1(IMPC)Mbp>
- Plcb1: Plcb1<em1(IMPC)Mbp>/Plcb1<+>
- Ptprz1 (protein tyrosine phosphatase receptor type Z, polypeptide 1): Ptprz1<em1(IMPC)Ccpcz>/Ptprz1<em1(IMPC)Ccpcz>
- Wdfy3: Wdfy3<em1(IMPC)Mbp>/Wdfy3<+>
- Pramel1: Pramel1<em1(IMPC)Tcp>/Pramel1<em1(IMPC)Tcp>
- Cntn5: Cntn5<em1(IMPC)Mbp>/Cntn5<em1(IMPC)Mbp>
- Spata31f3: Spata31f3<em1(IMPC)Ccpcz>/Spata31f3<em1(IMPC)Ccpcz>
- Cpvl (carboxypeptidase, vitellogenic-like): Cpvl<em1(IMPC)Tcp>/Cpvl<em1(IMPC)Tcp>
- Nod2: Nod2<em1(IMPC)Mbp>/Nod2<em1(IMPC)Mbp>
- Gls2: Gls2<em1(IMPC)Tcp>/Gls2<em1(IMPC)Tcp>
- Ikzf1: Ikzf1<tm1.1(Pax5)Mbu>/Ikzf1<+> PMID:16968900
- Alo2: Alo2/Alo2 PMID:15854131; Alo2/Alo2<+> PMID:15854131
- Zbtb46: Zbtb46<tm2.1Mnz>/Zbtb46<tm2.1Mnz> PMID:22851594
- Ppl: Ppl<tm1b(KOMP)Wtsi>/Ppl<tm1b(KOMP)Wtsi>
- Cxcl1 (C-X-C motif chemokine ligand 1): Cxcl1<em1(IMPC)Mbp>/Cxcl1<em1(IMPC)Mbp>
- Lmod3: Lmod3<em1(IMPC)Mbp>/Lmod3<em1(IMPC)Mbp>
- Rasgrp1: Rasgrp1<lag>/Rasgrp1<lag> PMID:12932358
- Chd8: Chd8<em1(IMPC)Mbp>/Chd8<+>
- Rbm22: Rbm22<em1(IMPC)Mbp>/Rbm22<+>
- Col26a1: Col26a1<em3(IMPC)Tcp>/Col26a1<em3(IMPC)Tcp>
- Plcd1 (phospholipase C, delta 1): Plcd1<tm1Tta>/Plcd1<tm1Tta> PMID:22805570
- Paip1: Paip1<em1(IMPC)Tcp>/Paip1<em1(IMPC)Tcp>
- Aass: Aass<em1(IMPC)Tcp>/Aass<em1(IMPC)Tcp>
- Rc3h1: Rc3h1<san>/Rc3h1<san> PMID:15917799; Rc3h1<san>/Rc3h1<+> PMID:22700722
- Msto1: Msto1<em1(IMPC)Tcp>/Msto1<+>
- Nol3: Nol3<em1(IMPC)Mbp>/Nol3<em1(IMPC)Mbp>
- Ampd1: Ampd1<tm1b(KOMP)Wtsi>/Ampd1<tm1b(KOMP)Wtsi>
- H2-Aa (histocompatibility 2, class II antigen A, alpha): H2-Aa<b-tm1Blt>/H2-Aa<b-tm1Blt> PMID:8398989
- Tnfsf12: Tnfsf12<tm1Ash>/Tnfsf12<tm1Ash> PMID:16325585
- Mfap4: Mfap4<tm1b(NCOM)Mfgc>/Mfap4<tm1b(NCOM)Mfgc>
- Afdn (afadin, adherens junction formation factor): Afdn<em1(IMPC)Mbp>/Afdn<+>
- Slc22a7: Slc22a7<em1(IMPC)Tcp>/Slc22a7<em1(IMPC)Tcp>
- Edc3: Edc3<em1(IMPC)Tcp>/Edc3<em1(IMPC)Tcp>; Edc3<em1(IMPC)Tcp>/Edc3<+>
- Cd247: Cd247<tm1Mhu>/Cd247<tm1Mhu> PMID:8223495
- Zfp503: Zfp503<em1(IMPC)Mbp>/Zfp503<+>
- Pld4: Pld4<thss>/Pld4<thss> PMID:30679154
- Fam227b: Fam227b<em1(IMPC)Ccpcz>/Fam227b<em1(IMPC)Ccpcz>
- Mink1: Mink1<em1(IMPC)Tcp>/Mink1<em1(IMPC)Tcp>
- Chuk: Chuk<em1(IMPC)Ccpcz>/Chuk<+>
- Paxx: Paxx<em1(IMPC)Mbp>/Paxx<em1(IMPC)Mbp>
- Irf8: Irf8<tm1Hor>/Irf8<tm1Hor> PMID:8861914
- 1700025G04Rik (RIKEN cDNA 1700025G04 gene): 1700025G04Rik<em1(IMPC)Mbp>/1700025G04Rik<em1(IMPC)Mbp>
- Fbxw20: Fbxw20<em1(IMPC)Ccpcz>/Fbxw20<em1(IMPC)Ccpcz>
- Sufu: Sufu<tm1b(KOMP)Wtsi>/Sufu<+>
- Art1: Art1<tm1b(EUCOMM)Wtsi>/Art1<tm1b(EUCOMM)Wtsi>
- Plekha5: Plekha5<em1(IMPC)Tcp>/Plekha5<em1(IMPC)Tcp>
- Prkcd: Prkcd<tm1Kin>/Prkcd<tm1Kin> PMID:11976687; Prkcd<tm1Qxu>/Prkcd<tm1Qxu> PMID:11976686
- Pcdha2: Pcdha2<em1(IMPC)Tcp>/Pcdha2<em1(IMPC)Tcp>
- Cdkn2c: Cdkn2c<tm1Bbd>/Cdkn2c<tm1Bbd> PMID:10880462
- Eif2d: Eif2d<em1(IMPC)Mbp>/Eif2d<em1(IMPC)Mbp>
- Fbxo25: Fbxo25<em1(IMPC)Ccpcz>/Fbxo25<em1(IMPC)Ccpcz>
- Krt28 (keratin 28): Krt28<em1(IMPC)Ccpcz>/Krt28<em1(IMPC)Ccpcz>
- Prkch: Prkch<tm1.2Gasc>/Prkch<tm1.2Gasc> PMID:22155788
- Stim1: Stim1<em1(IMPC)Mbp>/Stim1<+>
- Trp63: Trp63<tm2Brd>/Trp63<+> PMID:16107615
- Hprt1: Hprt1<tm1(CUX1)Anep>/Hprt1<+> PMID:17018605
- Foxp3: Foxp3<tm1.1Ayr>/Y PMID:12612578; Foxp3<sf>/Y PMID:2053595; Foxp3<tm2Flv>/Y PMID:17220876; 1 more
- Cebpe: Cebpe<tm1Kgx>/Cebpe<tm1Kgx> PMID:9371821
- Zc3h12c: Zc3h12c<em1(IMPC)Tcp>/Zc3h12c<em1(IMPC)Tcp>; Zc3h12c<tm2d(EUCOMM)Hmgu>/Zc3h12c<tm2d(EUCOMM)Hmgu> PMID:31126966
- Cebpb: Cebpb<tm1Vpo>/Cebpb<tm1Vpo> PMID:7744000
- Pak5 (p21 (RAC1) activated kinase 5): Pak5<em1(IMPC)Mbp>/Pak5<em1(IMPC)Mbp>
- Ap4e1: Ap4e1<tm1b(KOMP)Wtsi>/Ap4e1<tm1b(KOMP)Wtsi>
- Ubtf: Ubtf<em1(IMPC)Mbp>/Ubtf<+>
- Prss47: Prss47<em1(IMPC)Ccpcz>/Prss47<em1(IMPC)Ccpcz>
- Nfatc2: Nfatc2<tm1Srf>/Nfatc2<tm1Srf> PMID:9442388
- Gmppa: Gmppa<em1(IMPC)Tcp>/Gmppa<em1(IMPC)Tcp>
- Kcnh8: Kcnh8<em1(IMPC)Mbp>/Kcnh8<em1(IMPC)Mbp>
- Tppp3: Tppp3<em1(IMPC)Ccpcz>/Tppp3<+>
- Ctps1: Ctps1<em1(IMPC)Tcp>/Ctps1<+>
- Irf4 (interferon regulatory factor 4): Irf4<tm1Mak>/Irf4<tm1Mak> PMID:8999800; Irf4<em1(IMPC)Mbp>/Irf4<em1(IMPC)Mbp>
- Fcgr2b: Fcgr2b<tm1Ttk>/Fcgr2b<tm1Ttk> PMID:10981970
- Eya2 (EYA transcriptional coactivator and phosphatase 2): Eya2<em1(IMPC)Mbp>/Eya2<em1(IMPC)Mbp>
- Ube4a: Ube4a<em1(IMPC)Tcp>/Ube4a<em1(IMPC)Tcp>
- Jak3 (Janus kinase 3): Jak3<em1(IMPC)Mbp>/Jak3<+>
- Slitrk5: Slitrk5<em1(IMPC)Mbp>/Slitrk5<em1(IMPC)Mbp>
- Il2ra (interleukin 2 receptor, alpha chain): Il2ra<tm1Dw>/Il2ra<tm1Dw> PMID:7584142; Il2ra<tm1b(EUCOMM)Wtsi>/Il2ra<tm1b(EUCOMM)Wtsi>
- Ptp4a2: Ptp4a2<em1(IMPC)Tcp>/Ptp4a2<em1(IMPC)Tcp>
- Drgx: Drgx<em1(IMPC)Mbp>/Drgx<+>
- Tgfb1: Tgfb1<tm1Doe>/Tgfb1<tm1Doe> PMID:1436033
- Tbxa2r: Tbxa2r<tm1Sna>/Tbxa2r<tm1Sna> PMID:12778172
- Ctla4: Ctla4<tm1Shr>/Ctla4<tm1Shr> PMID:7584144
- Mcm4: Mcm4<Sdla>/Mcm4<+> PMID:23133403
- Esrp2: Esrp2<em1(IMPC)Tcp>/Esrp2<em1(IMPC)Tcp>
- Ccdc88b: Ccdc88b<em1(IMPC)Tcp>/Ccdc88b<em1(IMPC)Tcp>
- Hook2: Hook2<em1(IMPC)Tcp>/Hook2<em1(IMPC)Tcp>
- Thnsl2: Thnsl2<em1(IMPC)Tcp>/Thnsl2<em1(IMPC)Tcp>
- Tle4: Tle4<em1(IMPC)Mbp>/Tle4<em1(IMPC)Mbp>
- Slc29a3: Slc29a3<tm1Lex>/Slc29a3<tm1Lex> PMID:22174130; Slc29a3<em1(IMPC)Mbp>/Slc29a3<em1(IMPC)Mbp>
- Zfand6: Zfand6<em1(IMPC)Mbp>/Zfand6<em1(IMPC)Mbp>
- Slc38a7: Slc38a7<em1(IMPC)Ccpcz>/Slc38a7<em1(IMPC)Ccpcz>
- Foxc2: Foxc2<tm1Miu>/Foxc2<+> PMID:12719382
- Nup155: Nup155<em1(IMPC)Mbp>/Nup155<+>
- Disp3: Disp3<em1(IMPC)Mbp>/Disp3<em1(IMPC)Mbp>
- Hook1: Hook1<em1(IMPC)Tcp>/Hook1<em1(IMPC)Tcp>
- Prl7d1: Prl7d1<em1(IMPC)Tcp>/Prl7d1<em1(IMPC)Tcp>
- Pvrig: Pvrig<em1(IMPC)Mbp>/Pvrig<em1(IMPC)Mbp>
- Reln: Reln<em1(IMPC)Mbp>/Reln<+>
- Fkbp11: Fkbp11<em1(IMPC)Mbp>/Fkbp11<em1(IMPC)Mbp>
- Itgb2: Itgb2<tm1Bay>/Itgb2<tm1Bay> PMID:8700894; Itgb2<tm2Bay>/Itgb2<tm2Bay> PMID:9653089
- Rnase11: Rnase11<em1(IMPC)Mbp>/Rnase11<em1(IMPC)Mbp>
- Cyp27b1 (cytochrome P450, family 27, subfamily b, polypeptide 1): Cyp27b1<tm1Dgo>/Cyp27b1<tm1Dgo> PMID:11416220
- Rlim: Rlim<em1(IMPC)Rbrc>/Rlim<+>
- Ccnb1ip1: Ccnb1ip1<em1(IMPC)Tcp>/Ccnb1ip1<em1(IMPC)Tcp>
- Asah1: Asah1<tm1Medin>/Asah1<tm1Medin> PMID:23681708
- Tnfaip3: Tnfaip3<m1Apb>/Tnfaip3<m1Apb> PMID:35464428
- Tcaf2: Tcaf2<em1(IMPC)Ccpcz>/Tcaf2<em1(IMPC)Ccpcz>
- Sh2b3: Sh2b3<tm1Paw>/Sh2b3<tm1Paw> PMID:12070287
- Ppfibp2: Ppfibp2<em1(IMPC)Tcp>/Ppfibp2<em1(IMPC)Tcp>
- Cacna1g (calcium channel, voltage-dependent, T type, alpha 1G subunit): Cacna1g<em1(IMPC)Mbp>/Cacna1g<em1(IMPC)Mbp>
- Gpc1: Gpc1<em1(IMPC)Mbp>/Gpc1<em1(IMPC)Mbp>
- Lsm8: Lsm8<em1(IMPC)Mbp>/Lsm8<+>
- Atl3: Atl3<em1(IMPC)Tcp>/Atl3<em1(IMPC)Tcp>
- Dnai2: Dnai2<em1(IMPC)Tcp>/Dnai2<+>
- Fasl: Fasl<tm1.1Lest>/Fasl<tm1.1Lest> PMID:14764677; Fasl<gld>/Fasl<gld> PMID:6693832; Fasl<del1Hong>/Fasl<del1Hong> PMID:16935260; 5 more
- Gnptab: Gnptab<em1(IMPC)Mbp>/Gnptab<+>
- Sun5: Sun5<em1(IMPC)Mbp>/Sun5<em1(IMPC)Mbp>
- Akap19: 1700019D03Rik<tm1.1(NCOM)Mfgc>/1700019D03Rik<tm1.1(NCOM)Mfgc>
- Cdkn1a: Cdkn1a<tm1Tyj>/Cdkn1a<tm1Tyj> PMID:10655105
- Tincr: Tincr<em1(IMPC)Ccpcz>/Tincr<em1(IMPC)Ccpcz>
- Lyn: Lyn<tm1Sor>/Lyn<tm1Sor> PMID:9252121; Lyn<tm1Tya>/Lyn<tm1Tya> PMID:7584145
- Pepd (peptidase D): Pepd<tm1b(KOMP)Wtsi>/Pepd<tm1b(KOMP)Wtsi>
- Padi4: Padi4<em1(IMPC)Mbp>/Padi4<em1(IMPC)Mbp>
- Mgat2: Mgat2<tm1.1Jxm>/Mgat2<tm1.1Jxm> PMID:11805078
- Ap5m1: Ap5m1<em1(IMPC)Mbp>/Ap5m1<em1(IMPC)Mbp>
- Zfp91: Zfp91<em1(IMPC)Tcp>/Zfp91<+>
- Wdr62: Wdr62<em1(IMPC)Tcp>/Wdr62<em1(IMPC)Tcp>
- Polr3a: Polr3a<em2(IMPC)Tcp>/Polr3a<+>
- Gapvd1: Gapvd1<em1(IMPC)Mbp>/Gapvd1<+>
- Nhsl2: Nhsl2<em1(IMPC)Tcp>/Y; Nhsl2<em1(IMPC)Tcp>/Nhsl2<em1(IMPC)Tcp>
- Alg6: Alg6<em1(IMPC)Tcp>/Alg6<+>
- Yy2: Yy2<em1(IMPC)Mbp>/Yy2<em1(IMPC)Mbp>
- Nlrp3: Nlrp3<tm1Wstr>/Nlrp3<+> PMID:19501001
- Trak2: Trak2<em1(IMPC)Mbp>/Trak2<em1(IMPC)Mbp>
- Pdcd6ip: Pdcd6ip<em1(IMPC)Mbp>/Pdcd6ip<em1(IMPC)Mbp>; Pdcd6ip<em1(IMPC)Hmgu>/Pdcd6ip<em1(IMPC)Hmgu>
- Lrrc56: Lrrc56<em1(IMPC)Tcp>/Lrrc56<em1(IMPC)Tcp>
- Plg: Plg<tm1Dco>/Plg<tm1Dco> PMID:20653841; Plg<tm1.1Fjc>/Plg<tm1.1Fjc> PMID:20653841
- Golt1b: Golt1b<tm1b(EUCOMM)Wtsi>/Golt1b<tm1b(EUCOMM)Wtsi>
- Ctsl: Ctsl<nkt>/Ctsl<nkt> PMID:12163394
- Spred1: Spred1<em1(IMPC)Ccpcz>/Spred1<em1(IMPC)Ccpcz>
- Foxo3: Foxo3<Gt(XAO26)Byg>/Foxo3<Gt(XAO26)Byg> PMID:15308101
- Abca5: Abca5<em1(IMPC)Ccpcz>/Abca5<em1(IMPC)Ccpcz>
- Carmil3 (capping protein regulator and myosin 1 linker 3): Carmil3<em1(IMPC)Mbp>/Carmil3<em1(IMPC)Mbp>
- Gm4922: Gm4922<em1(IMPC)Tcp>/Gm4922<em1(IMPC)Tcp>
- Rnf223: Rnf223<em1(IMPC)Ccpcz>/Rnf223<em1(IMPC)Ccpcz>
- Gpr155 (G protein-coupled receptor 155): Gpr155<em1(IMPC)Mbp>/Gpr155<em1(IMPC)Mbp>
- Pkp3: Pkp3<tm1.1Fvr>/Pkp3<tm1.1Fvr> PMID:18079750
- Abcb9: Abcb9<tm1b(KOMP)Wtsi>/Abcb9<tm1b(KOMP)Wtsi>
- Morc4: Morc4<em1(IMPC)Mbp>/Y; Morc4<em1(IMPC)Mbp>/Morc4<em1(IMPC)Mbp>
- Slc17a8: Slc17a8<em1(IMPC)Mbp>/Slc17a8<em1(IMPC)Mbp>
- Hmox1 (heme oxygenase 1): Hmox1<tm1Poss>/Hmox1<tm1Poss> PMID:9380735
- Epha2: Epha2<em1(IMPC)Mbp>/Epha2<em1(IMPC)Mbp>
- Zfp36: Zfp36<tm1Pjb>/Zfp36<tm1Pjb> PMID:8630730
- Mical2: Mical2<em1(IMPC)Tcp>/Mical2<em1(IMPC)Tcp>
- Nfe2l2: Nfe2l2<tm1Mym>/Nfe2l2<tm1Mym> PMID:11576348; Nfe2l2<em1(IMPC)Ccpcz>/Nfe2l2<em1(IMPC)Ccpcz>
- C1qtnf1: C1qtnf1<em1(IMPC)Mbp>/C1qtnf1<em1(IMPC)Mbp>
- Cacnb4: Cacnb4<lh>/Cacnb4<lh> PMID:5037658
- Btnl4: Btnl4<em1(IMPC)Tcp>/Btnl4<em1(IMPC)Tcp>
- Clcnkb: Clcnkb<em1(IMPC)Mbp>/Clcnkb<em1(IMPC)Mbp>
- Clasp1: Clasp1<em1(IMPC)Mbp>/Clasp1<+>
- Hgsnat: Hgsnat<em4(IMPC)Tcp>/Hgsnat<em4(IMPC)Tcp>
- Phf20l1: Phf20l1<em1(IMPC)Tcp>/Phf20l1<em1(IMPC)Tcp>
- 6430548M08Rik: 6430548M08Rik<em1(IMPC)Mbp>/6430548M08Rik<em1(IMPC)Mbp>
- Smcr8: Smcr8<em2Btlr>/Smcr8<em2Btlr> PMID:30442666; Smcr8<em1Btlr>/Smcr8<em1Btlr> PMID:30442666
- Fat3: Fat3<em1(IMPC)Ccpcz>/Fat3<em1(IMPC)Ccpcz>
- Nhlh1: Nhlh1<tm1b(KOMP)Wtsi>/Nhlh1<+>
- Slc9b1: Slc9b1<em1(IMPC)Mbp>/Slc9b1<em1(IMPC)Mbp>
- Cndp2: Cndp2<em1(IMPC)Mbp>/Cndp2<em1(IMPC)Mbp>
- Pcdhb13: Pcdhb13<em1(IMPC)Tcp>/Pcdhb13<em1(IMPC)Tcp>
- Tedc1: Tedc1<em1(IMPC)Tcp>/Tedc1<+>
- Arhgef6: Arhgef6<tm2e.1(EUCOMM)Wtsi>/Y
- B3gnt5: B3gnt5<tm1Big>/B3gnt5<tm1Big> PMID:21087515; B3gnt5<tm2.1Big>/B3gnt5<tm2.1Big> PMID:21087515
- Or1e32: Or1e32<em1(IMPC)Mbp>/Or1e32<em1(IMPC)Mbp>
- Pabir2: Pabir2<em1(IMPC)Ccpcz>/Pabir2<em1(IMPC)Ccpcz>
- Lat: Lat<tm1.1Mal>/Lat<tm1.1Mal> PMID:12065839; Lat<tm1.1Lov>/Lat<tm1.1Lov> PMID:12065840; Lat<tm2.1Mal>/Lat<tm2.1Mal> PMID:12970761
- Igh: Igh<tm1(Myc)Janz>/Igh<+> PMID:15735016; Igh<tm1(PAX5)Mbu>/Igh<tm1(PAX5)Mbu> PMID:16968900; Igh<tm1(PAX5)Mbu>/Igh<+> PMID:16968900
- Pan3: Pan3<em1(IMPC)Tcp>/Pan3<+>
- Mbd2: Mbd2<tm1Bh>/Mbd2<tm1Bh> PMID:34420035
- Syngr1: Syngr1<em1(IMPC)Ccpcz>/Syngr1<em1(IMPC)Ccpcz>
- Polrmt: Polrmt<em1(IMPC)Mbp>/Polrmt<+>
- Ano6: Ano6<em3(IMPC)Tcp>/Ano6<+>
- Chsy1: Chsy1<em1(IMPC)Mbp>/Chsy1<em1(IMPC)Mbp>
- Nek2: Nek2<em1(IMPC)Tcp>/Nek2<em1(IMPC)Tcp>
- Nos3: Nos3<em1(IMPC)Mbp>/Nos3<em1(IMPC)Mbp>
- Ptprcap: Ptprcap<tm1Svn>/Ptprcap<tm1Svn> PMID:10602004
- Parva: Parva<em1(IMPC)Ccpcz>/Parva<+>
- Glyr1: Glyr1<em1(IMPC)Tcp>/Glyr1<em1(IMPC)Tcp>
- Cpxm1: Cpxm1<em1(IMPC)Tcp>/Cpxm1<em1(IMPC)Tcp>
- Bcl2: Bcl2<tm2.1Lbox>/Bcl2<+> PMID:21606958; Bcl2<tm2.1Lbox>/Bcl2<tm2.1Lbox> PMID:21606958
- Cecr2: Cecr2<tm2b(EUCOMM)Hmgu>/Cecr2<+>
- 1700034E13Rik: 1700034E13Rik<em1(IMPC)Mbp>/1700034E13Rik<em1(IMPC)Mbp>
- Ncf1: Ncf1<em1(IMPC)Mbp>/Ncf1<em1(IMPC)Mbp>
- Dip2c (disco interacting protein 2 homolog C): Dip2c<em1(IMPC)Tcp>/Dip2c<+>
- Eppin: Eppin<em1(IMPC)Mbp>/Eppin<em1(IMPC)Mbp>
- Angptl3: Angptl3<tm2b(KOMP)Wtsi>/Angptl3<tm2b(KOMP)Wtsi>
- Plppr5: Plppr5<em1(IMPC)Ccpcz>/Plppr5<em1(IMPC)Ccpcz>
- Adamtsl3: Adamtsl3<em1(IMPC)Tcp>/Adamtsl3<em1(IMPC)Tcp>
- Ipo7: Ipo7<em1(IMPC)Mbp>/Ipo7<+>
- Clec4a2: Clec4a2<tm1.1Cfg>/Clec4a2<tm1.1Cfg> PMID:23118208
- Metrn: Metrn<em1(IMPC)Mbp>/Metrn<em1(IMPC)Mbp>
- Dipk2b: Dipk2b<em1(IMPC)Mbp>/Dipk2b<em1(IMPC)Mbp>
- Pik3c2a: Pik3c2a<tm1b(EUCOMM)Hmgu>/Pik3c2a<+>
- Col6a3: Col6a3<em1(IMPC)Tcp>/Col6a3<em1(IMPC)Tcp>
- G6pd2: G6pd2<em1(IMPC)Tcp>/G6pd2<em1(IMPC)Tcp>
- Angpt2: Angpt2<em1(IMPC)Mbp>/Angpt2<em1(IMPC)Mbp>; Angpt2<em1(IMPC)Mbp>/Angpt2<+>
- Mtap: Mtap<em1(IMPC)Mbp>/Mtap<+>
- Pgbd1: Pgbd1<em1(IMPC)Tcp>/Pgbd1<em1(IMPC)Tcp>
- Or9g4: Or9g4<em1(IMPC)Mbp>/Or9g4<em1(IMPC)Mbp>
- Sox14: Sox14<em1(IMPC)Ccpcz>/Sox14<em1(IMPC)Ccpcz>
- Trim58: Trim58<em1(IMPC)Mbp>/Trim58<em1(IMPC)Mbp>
- Gtpbp2: Gtpbp2<tm1b(KOMP)Mbp>/Gtpbp2<tm1b(KOMP)Mbp>; Gtpbp2<tm1b(KOMP)Mbp>/Gtpbp2<+>
- Golph3 (golgi phosphoprotein 3): Golph3<em1(IMPC)Tcp>/Golph3<+>
- Spop (speckle-type BTB/POZ protein): Spop<tm1b(KOMP)Wtsi>/Spop<+>
- Ptpn22: Ptpn22<tm1Achn>/Ptpn22<tm1Achn> PMID:14752163; Ptpn22<tm2Achn>/Ptpn22<tm2Achn> PMID:14752163; Ptpn22<tm2Achn>/Ptpn22<tm2Achn> PMID:19299707
- Amelx: Amelx<em1(IMPC)Ccpcz>/Amelx<+>
- Stag1: Stag1<em1(IMPC)Mbp>/Stag1<+>
- Mfsd1: Mfsd1<em1(IMPC)Tcp>/Mfsd1<+>
- Smad3: Smad3<tm1Cxd>/Smad3<tm1Cxd> PMID:10064594
- Muc2: Muc2<keny>/Muc2<keny>
- Luc7l: Luc7l<em1(IMPC)Mbp>/Luc7l<em1(IMPC)Mbp>
- Arfip1: Arfip1<em1(IMPC)Mbp>/Arfip1<em1(IMPC)Mbp>
- Rassf5: Rassf5<tm1Kina>/Rassf5<tm1Kina> PMID:21194982
- Fkbp4: Fkbp4<em1(IMPC)Mbp>/Fkbp4<em1(IMPC)Mbp>
- Nat8f2: Nat8f2<tm1.1(KOMP)Vlcg>/Nat8f2<tm1.1(KOMP)Vlcg>
- Cyld (CYLD lysine 63 deubiquitinase): Cyld<tm1.1Awai>/Cyld<tm1.1Awai> PMID:17923499
- Phactr1: Phactr1<em1(IMPC)Mbp>/Phactr1<em1(IMPC)Mbp>
- Cadps2 (Ca2+-dependent activator protein for secretion 2): Cadps2<em1(IMPC)Rbrc>/Cadps2<em1(IMPC)Rbrc>
- Arrdc4: Arrdc4<em1(IMPC)Tcp>/Arrdc4<em1(IMPC)Tcp>
- Cngb3 (cyclic nucleotide gated channel beta 3): Cngb3<em1(IMPC)Ccpcz>/Cngb3<em1(IMPC)Ccpcz>
- Chd2 (chromodomain helicase DNA binding protein 2): Chd2<Gt(RRBO46)Byg>/Chd2<+> PMID:16810678
- Btf3: Btf3<em1(IMPC)Tcp>/Btf3<+>
- Iqcm: Iqcm<em1(IMPC)Tcp>/Iqcm<em1(IMPC)Tcp>
- Macroh2a2 (macroH2A.2 histone): Macroh2a2<em1(IMPC)Hmgu>/Macroh2a2<em1(IMPC)Hmgu>
- Scarb2: Scarb2<em2(IMPC)Tcp>/Scarb2<em2(IMPC)Tcp>
- Pdlim7: Pdlim7<em1(IMPC)Mbp>/Pdlim7<em1(IMPC)Mbp>
- Btc: Btc<em1(IMPC)Mbp>/Btc<em1(IMPC)Mbp>
- Cxcr2: Cxcr2<tm1Mwm>/Cxcr2<tm1Mwm> PMID:8036519
- Chst2: Chst2<em1(IMPC)Mbp>/Chst2<em1(IMPC)Mbp>
- Ano2: Ano2<em1(IMPC)Ccpcz>/Ano2<em1(IMPC)Ccpcz>
- Ptgis: Ptgis<em1(IMPC)Mbp>/Ptgis<em1(IMPC)Mbp>
- Fbxw10: Fbxw10<em1(IMPC)Tcp>/Fbxw10<em1(IMPC)Tcp>
- Col9a3: Col9a3<em1(IMPC)Tcp>/Col9a3<em1(IMPC)Tcp>
- Sugp1: Sugp1<em1(IMPC)Mbp>/Sugp1<+>
- Slc52a2: Slc52a2<tm1.1(KOMP)Vlcg>/Slc52a2<+>
- Jun: Jun<em1(IMPC)Mbp>/Jun<+>
- Sec24b: Sec24b<em1(IMPC)Tcp>/Sec24b<+>
- Gt(ROSA)26Sor: Gt(ROSA)26Sor<tm1.1(DUX4*)Plj>/Gt(ROSA)26Sor<+> PMID:29415061
- Tomm6 (translocase of outer mitochondrial membrane 6): Tomm6<tm1a(KOMP)Wtsi>/Tomm6<+>
- Zkscan7 (zinc finger with KRAB and SCAN domains 7): Zkscan7<em1(IMPC)Mbp>/Zkscan7<em1(IMPC)Mbp>
- Mark2: Mark2<tm1Hpw>/Mark2<tm1Hpw> PMID:11287624
- Mefv: Mefv<tm5.1(MEFV)Chae>/Mefv<tm5.1(MEFV)Chae> PMID:21600797
- Erlin1: Erlin1<em1(IMPC)Tcp>/Erlin1<em1(IMPC)Tcp>
- Naa38 (N(alpha)-acetyltransferase 38, NatC auxiliary subunit): Naa38<em1(IMPC)Ccpcz>/Naa38<+>
- Nox4: Nox4<em1(IMPC)Mbp>/Nox4<em1(IMPC)Mbp>
- Rac1: Rac1<em1(IMPC)Mbp>/Rac1<+>
- Def6: Def6<Gt(OST307148)Lex>/Def6<Gt(OST307148)Lex> PMID:16470246
- Tmem209 (transmembrane protein 209): Tmem209<em1(IMPC)Tcp>/Tmem209<+>
- Abhd17c: Abhd17c<em1(IMPC)Mbp>/Abhd17c<em1(IMPC)Mbp>
- Esr2: Esr2<tm1Unc>/Esr2<tm1Unc> PMID:12740446
- Stat1: Stat1<tm2b(EUCOMM)Wtsi>/Stat1<tm2b(EUCOMM)Wtsi>
- Tnfrsf13b: Tnfrsf13b<tm1Vmd>/Tnfrsf13b<tm1Vmd> PMID:11429549
- Trp53inp2 (transformation related protein 53 inducible nuclear protein 2): Trp53inp2<em1(IMPC)Mbp>/Trp53inp2<em1(IMPC)Mbp>
- Traf3ip2: Traf3ip2<tm1.1Lix>/Traf3ip2<tm1.1Lix> PMID:15485634
- Inpp5d: Inpp5d<tm1Dmt>/Inpp5d<tm1Dmt> PMID:10197978
- Ifi44: Ifi44<tm1b(KOMP)Wtsi>/Ifi44<tm1b(KOMP)Wtsi>
- Trim21: Trim21<tm1Mwah>/Trim21<tm1Mwah> PMID:19635858
- Mllt10: Mllt10<em1(IMPC)Mbp>/Mllt10<+>
- Krt34: Krt34<em1(IMPC)Ccpcz>/Krt34<em1(IMPC)Ccpcz>
- Rsad1: Rsad1<tm1.1(KOMP)Vlcg>/Rsad1<+>; Rsad1<tm1.1(KOMP)Vlcg>/Rsad1<tm1.1(KOMP)Vlcg>
- Atp2c2: Atp2c2<em1(IMPC)Tcp>/Atp2c2<em1(IMPC)Tcp>
- Slc6a6: Slc6a6<em1(IMPC)Mbp>/Slc6a6<em1(IMPC)Mbp>
- Ebf1: Ebf1<em1(IMPC)Mbp>/Ebf1<+>
- Aspscr1: Aspscr1<em1(IMPC)Tcp>/Aspscr1<em1(IMPC)Tcp>
- Gnl2 (guanine nucleotide binding protein nucleolar 2): Gnl2<em1(IMPC)Ccpcz>/Gnl2<+>
- Nfkb2: Nfkb2<tm1Brv>/Nfkb2<tm1Brv> PMID:9314550
- Krt27: Krt27<em1(IMPC)Ccpcz>/Krt27<em1(IMPC)Ccpcz>
- Ces1c: Ces1c<em1(IMPC)Ccpcz>/Ces1c<em1(IMPC)Ccpcz>
- Pla2g5: Pla2g5<em1(IMPC)Ccpcz>/Pla2g5<em1(IMPC)Ccpcz>
- Ggh: Ggh<em1(IMPC)Tcp>/Ggh<em1(IMPC)Tcp>
- Armcx1: Armcx1<em1(IMPC)Mbp>/Y
- Fzd9: Fzd9<tm1Uta>/Fzd9<tm1Uta> PMID:15572594
- Tnip1: Tnip1<tm1.1Pcoh>/Tnip1<tm1.1Pcoh> PMID:21606507; Tnip1<Gt(E059E05)Wrst>/Tnip1<Gt(E059E05)Wrst> PMID:22011580
- Kat8: Kat8<em1(IMPC)Mbp>/Kat8<+>
- Nt5c3: Nt5c3<em1(IMPC)Tcp>/Nt5c3<em1(IMPC)Tcp>
- Gsdma3: Gsdma3<Ae>/Gsdma3<+> PMID:22155111
- Cyp2d22: Cyp2d22<em1(IMPC)Tcp>/Cyp2d22<em1(IMPC)Tcp>
- Acoxl: Acoxl<em1(IMPC)Mbp>/Acoxl<em1(IMPC)Mbp>
- Ank1: Ank1<nb>/Ank1<nb>
- D630045J12Rik: D630045J12Rik<tm1b(KOMP)Wtsi>/D630045J12Rik<tm1b(KOMP)Wtsi>
- Lrrc30: Lrrc30<em1(IMPC)Rbrc>/Lrrc30<em1(IMPC)Rbrc>
- Hk3: Hk3<em1(IMPC)Tcp>/Hk3<em1(IMPC)Tcp>
- Serac1: Serac1<em1(IMPC)Tcp>/Serac1<em1(IMPC)Tcp>
- Tpp2: Tpp2<tm1.1Gnie>/Tpp2<tm1.1Gnie> PMID:25414442
- Adnp2: Adnp2<em3(IMPC)Tcp>/Adnp2<+>
- Csmd3: Csmd3<em1(IMPC)Mbp>/Csmd3<em1(IMPC)Mbp>
- Lrrtm2: Lrrtm2<em1(IMPC)Mbp>/Lrrtm2<em1(IMPC)Mbp>
- Zc3h12a: Zc3h12a<tm1Aki>/Zc3h12a<tm1Aki> PMID:19322177; Zc3h12a<tm1Fum>/Zc3h12a<tm1Fum> PMID:21115689
- Trim33: Trim33<em1(IMPC)Tcp>/Trim33<+>
- Snord50b: Snord50a/Snord50b<tm1.1Soen>/Snord50a/Snord50b<tm1.1Soen> PMID:23991050
- Rgl1: Rgl1<em1(IMPC)Mbp>/Rgl1<+>
- Mboat2: Mboat2<em1(IMPC)Mbp>/Mboat2<em1(IMPC)Mbp>
- Rbm10: Rbm10<em1(IMPC)Mbp>/Y
- Rnf135: Rnf135<em1(IMPC)Tcp>/Rnf135<em1(IMPC)Tcp>
- Atp1a1: Atp1a1<em1(IMPC)Ccpcz>/Atp1a1<+>
- Abce1: Abce1<tm1.1(KOMP)Vlcg>/Abce1<+>
- Pdk2: Pdk2<em1(IMPC)Mbp>/Pdk2<em1(IMPC)Mbp>
- Sult1a1: Sult1a1<em1(IMPC)Ccpcz>/Sult1a1<em1(IMPC)Ccpcz>
- Ppp2r5c: Ppp2r5c<em1(IMPC)Mbp>/Ppp2r5c<em1(IMPC)Mbp>
- Rpl12: Rpl12<em1(IMPC)Mbp>/Rpl12<+>
- Zc3h12b: Zc3h12b<em1(IMPC)Tcp>/Zc3h12b<em1(IMPC)Tcp>
- Naa10: Naa10<em1(IMPC)Mbp>/Naa10<em1(IMPC)Mbp>; Naa10<em1(IMPC)Mbp>/Y
- Peli1: Peli1<tm1.1Arte>/Peli1<tm1.1Arte> PMID:22902624
- Satb2: Satb2<tm1b(KOMP)Wtsi>/Satb2<+>
- Iglon5: Iglon5<em1(IMPC)Mbp>/Iglon5<em1(IMPC)Mbp>
- Erlec1: Erlec1<em1(IMPC)Mbp>/Erlec1<em1(IMPC)Mbp>
- Irf3 (interferon regulatory factor 3): Irf3<em1(IMPC)Mbp>/Irf3<em1(IMPC)Mbp>
- Ddx46: Ddx46<em1(IMPC)Tcp>/Ddx46<+>
- Skic8: Skic8<em1(IMPC)Tcp>/Skic8<+>
- C9orf72: C9orf72<em5Lutzy>/C9orf72<em5Lutzy>; C9orf72<tm1.1(KOMP)Mbp>/C9orf72<tm1.1(KOMP)Mbp>
- Shld1: Shld1<em1(IMPC)Mbp>/Shld1<em1(IMPC)Mbp>
- Fam161b: Fam161b<em1(IMPC)Ccpcz>/Fam161b<em1(IMPC)Ccpcz>
- Mrpl12: Mrpl12<em1(IMPC)Tcp>/Mrpl12<+>
- Tm9sf2 (transmembrane 9 superfamily member 2): Tm9sf2<em1(IMPC)Tcp>/Tm9sf2<+>
- Me1: Me1<em1(IMPC)Tcp>/Me1<em1(IMPC)Tcp>
- Clptm1: Clptm1<em1(IMPC)Tcp>/Clptm1<+>
- Akap13: Akap13<em1(IMPC)Mbp>/Akap13<em1(IMPC)Mbp>
- Pole2: Pole2<em1(IMPC)Mbp>/Pole2<+>
- Ppp2r5a: Ppp2r5a<em1(IMPC)Mbp>/Ppp2r5a<em1(IMPC)Mbp>
- B4galt5: B4galt5<em1(IMPC)Tcp>/B4galt5<+>
- Dusp16: Dusp16<em1(IMPC)Tcp>/Dusp16<em1(IMPC)Tcp>
- Snord50a: Snord50a/Snord50b<tm1.1Soen>/Snord50a/Snord50b<tm1.1Soen> PMID:23991050
- Rnf208: Rnf208<em1(IMPC)Ccpcz>/Rnf208<em1(IMPC)Ccpcz>
- Impact: Impact<em1(IMPC)Ccpcz>/Impact<em1(IMPC)Ccpcz>
- Mir146: Mir146<tm2.1Bal>/Mir146<tm2.1Bal> PMID:21555486
- Cd200: Cd200<tm1Jods>/Cd200<tm1Jods> PMID:11099416
- Tns2: Tns2<nph>/Tns2<nph> PMID:2523501
- Skida1: Skida1<tm1.1(KOMP)Wtsi>/Skida1<+>
- Tnfrsf11b: Tnfrsf11b<em1(IMPC)Mbp>/Tnfrsf11b<em1(IMPC)Mbp>
- Coro1a: Coro1a<Lmb3-MRL/MpScr>/Coro1a<Lmb3-MRL/MpScr> PMID:9449705; Coro1a<Lmb3-MRL/MpScr>/Coro1a<Lmb3-MRL/MpScr> PMID:17548658
- Fubp1: Fubp1<em1(IMPC)Mbp>/Fubp1<+>
- Cox19: Cox19<tm1b(EUCOMM)Hmgu>/Cox19<+>
- Heph: Heph<em1(IMPC)Ccpcz>/Y; Heph<em1(IMPC)Ccpcz>/Heph<em1(IMPC)Ccpcz>
- Polr1b: Polr1b<em1(IMPC)Tcp>/Polr1b<+>
- Msmb: Msmb<tm1Xuan>/Msmb<tm1Xuan> PMID:15674347
- Dcaf5: Dcaf5<em1(IMPC)Ccpcz>/Dcaf5<em1(IMPC)Ccpcz>
- Crlf2: Crlf2<em1(IMPC)Mbp>/Crlf2<em1(IMPC)Mbp>
- Arhgap10: Arhgap10<em1(IMPC)Tcp>/Arhgap10<em1(IMPC)Tcp>
- MGI:3641657: Gm10800<em1(IMPC)Mbp>/Gm10800<em1(IMPC)Mbp>
- Nfkb1: Nfkb1<tm1Brv>/Nfkb1<tm1Brv> PMID:9529315
- Gramd2a: Gramd2a<em1(IMPC)Tcp>/Gramd2a<em1(IMPC)Tcp>
- Traf7: Traf7<em1(IMPC)Tcp>/Traf7<+>
- Ppp2r2d: Ppp2r2d<em1(IMPC)Mbp>/Ppp2r2d<em1(IMPC)Mbp>
- Alad: Alad<em1(IMPC)Tcp>/Alad<+>
- Pebp1: Pebp1<em1(IMPC)Tcp>/Pebp1<em1(IMPC)Tcp>
- Nmnat2: Nmnat2<em1(IMPC)Mbp>/Nmnat2<+>
- Unc80: Unc80<em1(IMPC)Tcp>/Unc80<+>
- Mcl1: Mcl1<em1(IMPC)Mbp>/Mcl1<+>
- Ablim3: Ablim3<em1(IMPC)Tcp>/Ablim3<em1(IMPC)Tcp>
- Phrf1: Phrf1<em1(IMPC)Tcp>/Phrf1<em1(IMPC)Tcp>
- Cbl: Cbl<tm1Ddlb>/Cbl<tm1Ddlb> PMID:9671496
- Fam221a: Fam221a<em1(IMPC)Ccpcz>/Fam221a<em1(IMPC)Ccpcz>
- Dync1li1: Dync1li1<em1(IMPC)Tcp>/Dync1li1<+>
- Hsf2bp: Hsf2bp<tm1b(EUCOMM)Hmgu>/Hsf2bp<tm1b(EUCOMM)Hmgu>
- Il2: Il2<tm1Hor>/Il2<tm1Hor> PMID:8402910; Il2<tm1Hor>/Il2<tm1Hor> PMID:7489743; Il2<tm1Hor>/Il2<tm1Hor> PMID:12196288
- Fabp2: Fabp2<em1(IMPC)Hmgu>/Fabp2<em1(IMPC)Hmgu>
- Spred2: Spred2<em1(IMPC)Mbp>/Spred2<em1(IMPC)Mbp>
- Hmbox1: Hmbox1<em1(IMPC)Tcp>/Hmbox1<em1(IMPC)Tcp>
- Ddost: Ddost<tm1.1(KOMP)Vlcg>/Ddost<+>
- Naa25: Naa25<em1(IMPC)Tcp>/Naa25<+>
- Cobll1 (Cobl-like 1): Cobll1<em1(IMPC)Ccpcz>/Cobll1<em1(IMPC)Ccpcz>
- Tmem74: Tmem74<em1(IMPC)Tcp>/Tmem74<em1(IMPC)Tcp>
- Kcnab2: Kcnab2<em1(IMPC)Mbp>/Kcnab2<em1(IMPC)Mbp>
- Tmem116: Tmem116<tm1b(EUCOMM)Hmgu>/Tmem116<tm1b(EUCOMM)Hmgu>
- Stoml1 (stomatin-like 1): Stoml1<em1(IMPC)Tcp>/Stoml1<em1(IMPC)Tcp>
- Cdca7l: Cdca7l<em1(IMPC)Mbp>/Cdca7l<em1(IMPC)Mbp>
- Amtn: Amtn<em1(IMPC)Mbp>/Amtn<em1(IMPC)Mbp>
- Tdp1: Tdp1<em1(IMPC)Tcp>/Tdp1<em1(IMPC)Tcp>
- Ppp4r3b: Ppp4r3b<tm1b(EUCOMM)Hmgu>/Ppp4r3b<tm1b(EUCOMM)Hmgu>
- Vamp4: Vamp4<em1(IMPC)Ccpcz>/Vamp4<em1(IMPC)Ccpcz>
- Serpine1: Serpine1<em1(IMPC)Tcp>/Serpine1<em1(IMPC)Tcp>
- Nfkbiz: Nfkbiz<tm1Aki>/Nfkbiz<tm1Aki> PMID:23453632
- Btbd2: Btbd2<em1(IMPC)Mbp>/Btbd2<em1(IMPC)Mbp>
- Gpatch3: Gpatch3<em1(IMPC)Mbp>/Gpatch3<em1(IMPC)Mbp>
- Dach2: Dach2<em1(IMPC)Ccpcz>/Dach2<em1(IMPC)Ccpcz>
- Lbr (lamin B receptor): Lbr<Gt(XE569)Byg>/Lbr<Gt(XE569)Byg> PMID:18621876; Lbr<em1(IMPC)Tcp>/Lbr<em1(IMPC)Tcp>
- Ywhaz: Ywhaz<tm1b(EUCOMM)Hmgu>/Ywhaz<+>
- Smim23: Smim23<em1(IMPC)Mbp>/Smim23<em1(IMPC)Mbp>
- Npas2: Npas2<em1(IMPC)Mbp>/Npas2<em1(IMPC)Mbp>
- Rnpepl1: Rnpepl1<em1(IMPC)Mbp>/Rnpepl1<em1(IMPC)Mbp>
- Katnal1: Katnal1<em1(IMPC)Tcp>/Katnal1<+>
- Slc2a5: Slc2a5<tm1b(EUCOMM)Wtsi>/Slc2a5<tm1b(EUCOMM)Wtsi>
- Zfp354a: Zfp354a<em1(IMPC)Mbp>/Zfp354a<em1(IMPC)Mbp>
- Zbtb42: Zbtb42<em1(IMPC)Mbp>/Zbtb42<em1(IMPC)Mbp>
- Myc: Myc<tm1Lbox>/Myc<tm1Lbox> PMID:15687498; Myc<tm1Lbox>/Myc<+> PMID:15687498
- Mtmr11: Mtmr11<em1(IMPC)Tcp>/Mtmr11<em1(IMPC)Tcp>
- Ca6: Car6<em1(IMPC)Ccpcz>/Car6<em1(IMPC)Ccpcz>
- Katnal2: Katnal2<em1(IMPC)Tcp>/Katnal2<em1(IMPC)Tcp>
- Ism1: Ism1<em1(IMPC)Ccpcz>/Ism1<em1(IMPC)Ccpcz>
- Ptprc: Ptprc<tm1Weis>/Ptprc<tm1Weis> PMID:11163182; Ptprc<tm1Weis>/Ptprc<tm1Weis> PMID:19299707
- Gpcpd1: Gpcpd1<em1(IMPC)Tcp>/Gpcpd1<+>
- Alkbh1: Alkbh1<tm1b(EUCOMM)Hmgu>/Alkbh1<+>
- Tmem237: Tmem237<tm1b(EUCOMM)Hmgu>/Tmem237<+>
- Thoc6: Thoc6<em5(IMPC)Tcp>/Thoc6<+>
- Rab11fip2: Rab11fip2<em1(IMPC)Mbp>/Rab11fip2<em1(IMPC)Mbp>
- Guca2a: Guca2a<em1(IMPC)Mbp>/Guca2a<em1(IMPC)Mbp>
- Fgf20: Fgf20<em1(IMPC)Ccpcz>/Fgf20<em1(IMPC)Ccpcz>
- Sall3: Sall3<tm1.1(KOMP)Mbp>/Sall3<+>
- Trex1: Trex1<tm1Tld>/Trex1<tm1Tld> PMID:15254239; Trex1<tm1.1Fwpe>/Trex1<tm1.1Fwpe> PMID:25848017
- Ms4a12: Ms4a12<em1(IMPC)Mbp>/Ms4a12<em1(IMPC)Mbp>
- Pck2: Pck2<em1(IMPC)Tcp>/Pck2<em1(IMPC)Tcp>
- Cand1: Cand1<em1(IMPC)Mbp>/Cand1<+>
- Il2rb: Il2rb<tm1Mak>/Il2rb<tm1Mak> PMID:7770771; Il2rb<tm1Mak>/Il2rb<tm1Mak> PMID:12196288
- Bst2: Bst2<tm1.1Bsz>/Bst2<tm1.1Bsz> PMID:22025715
- Fmo3: Fmo3<em1(IMPC)Mbp>/Fmo3<em1(IMPC)Mbp>
- Tnk2: Tnk2<em1(IMPC)Tcp>/Tnk2<em1(IMPC)Tcp>
- Proser2: Proser2<em1(IMPC)Ccpcz>/Proser2<em1(IMPC)Ccpcz>
- Nucks1: Nucks1<tm1b(EUCOMM)Hmgu>/Nucks1<tm1b(EUCOMM)Hmgu>
- Fsd2: Fsd2<em1(IMPC)Mbp>/Fsd2<em1(IMPC)Mbp>
- Sh3bp2: Sh3bp2<tm1Bjro>/Sh3bp2<tm1Bjro> PMID:17218256; Sh3bp2<tm1.1Ics>/Sh3bp2<tm1.1Ics> PMID:25705883
- Vps13b: Vps13b<em1(IMPC)Tcp>/Vps13b<em1(IMPC)Tcp>
- Pdia6: Pdia6<tm1b(EUCOMM)Hmgu>/Pdia6<+>
- Chchd7: Chchd7<em3(IMPC)Tcp>/Chchd7<em3(IMPC)Tcp>
- Tagap1: Tagap1<em1(IMPC)Tcp>/Tagap1<+>
- Ulk3: Ulk3<em2(IMPC)Tcp>/Ulk3<em2(IMPC)Tcp>
- Gsdmc: Gsdmc<em1(IMPC)Tcp>/Gsdmc<em1(IMPC)Tcp>
- Kcnmb4: Kcnmb4<em1(IMPC)Mbp>/Kcnmb4<em1(IMPC)Mbp>
- Tgfb3: Tgfb3<tm1.1(KOMP)Vlcg>/Tgfb3<+>

Further genes annotated to more specific terms (17):
Bhlhe40, Birc3, Card11, Cdkn2b, Cish, Dennd1b, Il6st, Irf2, Itgal, Lgals9, Pdcd1lg2, Prkdc, Pten, seb, Spta1, Tank, Zfp14
